keratoconus
Homo sapiens, Harmonizome dataset GAD Gene-Disease Associations

A corneal disease characterized by structural changes within the cornea causing it to thin and change, leading to a protruding conical shape. (Human Disease Ontology, DOID_10126)

Set type: disease
Association: gene-disease associations curated from genetic association studies
Measurement: genetic association by data aggregation from genome-wide association and other genetic association studies

Genes (10):
IL1RN, ZNF492, IL1B, COL4A3, PPP3CA, SOD1, COL4A4, VSX1, UBXN4, IL1A
